# EMD

Organism: Homo sapiens
Source: miEAA, NPInter mature

microRNAs (28):
hsa-miR-668-3p, hsa-miR-139-3p, hsa-miR-224-5p, hsa-miR-6504-3p, hsa-miR-28-3p, hsa-miR-613, hsa-miR-665, hsa-miR-877-3p, hsa-miR-548p, hsa-miR-125b-5p, hsa-miR-3064-3p, hsa-miR-140-3p, hsa-miR-216a-3p, hsa-miR-132-3p, hsa-miR-939-5p, hsa-miR-486-3p, hsa-miR-215-5p, hsa-miR-3153, hsa-miR-324-3p, hsa-miR-615-3p, hsa-miR-25-3p, hsa-miR-212-5p, hsa-miR-425-5p, hsa-miR-1207-3p, hsa-miR-328-3p,
hsa-miR-339-5p, hsa-miR-192-3p, hsa-miR-9-5p
